positive regulation of transcription from RNA polymerase II promoter by galactose
Bos taurus, Gene Ontology annotations

Any process involving galactose that activates or increases the rate of transcription from an RNA polymerase II promoter.

Identifier: GO:0000435
Synonyms: up regulation of transcription from RNA polymerase II promoter by galactose; up-regulation of transcription from RNA polymerase II promoter by galactose; upregulation of transcription from RNA polymerase II promoter by galactose
Parent terms: is a positive regulation of transcription by galactose; is a regulation of transcription from RNA polymerase II promoter by galactose; is a carbon catabolite activation of transcription from RNA polymerase II promoter
Aspect: biological process
Evidence codes: IEA electronic annotation

Genes annotated directly (1):
- NCOA1 (nuclear receptor coactivator 1): involved in, IEA
